Transcription factor: LCOR (ligand dependent nuclear receptor corepressor)
Species: Homo sapiens
Database: ChEA3 tissue library, lung
Content: genes co-expressed with the factor in samples of this tissue

Co-expressed genes (300):
TULP4, MGA, CEP350, FBXL4, ZNF678, XRN1, BRWD1, SLMAP, TET2, ATAD2B, ZC3H6, HELZ, BPTF, USF3, KMT2C, MBD5, PRR14L, ZNF460, ZBED6, BRWD3, MED13, LRBA, N4BP2, ATRX, CHD9,
SETD2, MYCBP2, RC3H1, DCP2, NHLRC2, ALG10B, UBN2, ZNF451, BAZ2B, TNRC6B, RIF1, GDAP2, INO80D, ZNF81, TUT4, ZNF292, MTRNR2L1, ZBTB37, PHIP, USP6NL, TAOK1, TRIP11, PFN1P2, ALMS1, FRYL,
RP11-1023L17.1, DICER1, GPATCH2L, NCOA2, ASH1L, ELK4, ZNF407, NOTCH2NLA, AKAP9, USP34, NIN, MAN1A2, USP31, LRRC8B, LATS1, PHF3, BDP1, CLASP1, CCSER1, HOOK3, NIPBL, SMG1P1, DENND4A, VCPIP1, ZNF236,
BIRC6, DMXL1, VPS13B, MDN1, MTRNR2L12, EFCAB13, LNPEP, ERCC6L2, SMG1, GCC2, TBL1XR1, RABGAP1L, ANKRD36, ZNF124, SENP5, KMT2A, KDM5A, SETX, SHPRH, RP11-453N18.1, LPP, ZNF782, ERCC6, PRRC2C, NSD1,
BRD10, TET1, MTRNR2L11, PTBP2, RO60, ZNF91, MDM4, MTR, RICTOR, PHC3, PDS5B, RP11-157K17.5, ITPR2, SPG11, PHF20L1, RP11-274B21.1, HMBOX1, CEP162, NF1, MTRNR2L8, HIVEP1, SOS1, CEP97, ATF7IP, AGO2,
HERC1, CHD7, VPS8, DGKH, MBNL3, PGGT1B, ZMYM2, ARFGEF1, ARID1B, NLK, VWA8, DOP1A, AGO1, CPLANE1, RAB3GAP2, UBR1, WDFY3, ATM, SCAF11, CCDC7, INTS6, PCM1, FER, PIKFYVE, EPB41,
TOR1AIP2, RMND5A, BLTP1, PPM1A, NBEAL1, STXBP4, ARHGAP11B, DCUN1D1, CNTLN, LTN1, GOLGB1, MBNL1, MBTD1, STON2, VPS13C, USP37, ZNF33A, RBM12B, PIK3C3, ZNF107, STX17, TMED8, JMJD1C, NBPF9, TAS2R64P,
DEPDC5, CEP290, CASP8AP2, RANBP2, AAK1, SBNO1, PBRM1, KAT7, TOGARAM1, ARID2, CEP192, ZC3H11A, CCDC144BP, TLK1, ARHGEF12, SMAD2, VPS13A, CLMN, BMS1P1, FBXW7, ZNF644, MOB1B, CHD6, RNF169, ZBTB34,
PUS7L, RC3H2, ZNF33B, KIAA0825, MOB1A, ATE1, TSHZ2, PPP1R12A, UBR2, MAP3K2, LRRC37B, ARHGAP32, AGO3, HYCC2, RP11-1023L17.2, LRIG2, PSMD10P1, CLASP2, CCDC186, TPP2, SETMAR, MTHFD1P1, MKLN1, PATJ, RP11-632K20.7,
TUT7, ACAP2, RAB30, ROCK1, NCOR1, APC, SMG1P2, ZNF141, ZNF736, ZNF518A, LRRC37A4P, ERC2, ARHGAP5, KDM7A, EP300, KAT6B, ANKRD12, DDHD1, SCLT1, ZNF254, BARD1, PRSS48, H2BC21, ZNF264, TRIM33,
ZNF708, SCAF8, SECISBP2, SPICE1, NBPF10, ABI2, TRAPPC3L, KANSL1, TRAPPC9, FAM117B, USP24, ELF2, MCM9, PLEKHM3, RP11-124L9.1, ESCO1, DENND1B, TRPM7, ZDBF2, TRIP12, ACVR2B, ERVFRD-1, UBR3, LARP1B, CNTRL,
YAF2, ZNF462, KIF1B, ZNF280D, MORC3, RFX7, CLOCK, CREB1, PIK3C2A, ARHGEF9, TAS2R30, TNKS, OPA1, ARFGEF2, SFT2D2, BRAF, THOC2, TTC6, MARCHF6, TRDMT1, DIP2C-AS1, ERBIN, CASP2, SLC60A2, ANKRD26
